C9orf64
Homo sapiens, miEAA, miRTarBase mature

microRNAs (45):
hsa-miR-1-5p, hsa-miR-1227-3p, hsa-miR-1303, hsa-miR-130b-5p, hsa-miR-193a-5p, hsa-miR-3074-3p, hsa-miR-31-3p, hsa-miR-3135a, hsa-miR-3144-3p, hsa-miR-3149, hsa-miR-3613-3p, hsa-miR-3622a-5p, hsa-miR-4269, hsa-miR-431-5p, hsa-miR-4423-5p, hsa-miR-4438, hsa-miR-4463, hsa-miR-4715-3p, hsa-miR-4735-5p, hsa-miR-4774-3p, hsa-miR-4775, hsa-miR-4781-3p, hsa-miR-483-5p, hsa-miR-5003-3p, hsa-miR-516a-5p,
hsa-miR-548ac, hsa-miR-548bb-3p, hsa-miR-548d-3p, hsa-miR-548h-3p, hsa-miR-548z, hsa-miR-590-3p, hsa-miR-6501-5p, hsa-miR-6715b-5p, hsa-miR-6767-3p, hsa-miR-6800-3p, hsa-miR-6817-3p, hsa-miR-6832-5p, hsa-miR-6873-3p, hsa-miR-7110-3p, hsa-miR-7151-3p, hsa-miR-744-3p, hsa-miR-7849-3p, hsa-miR-873-3p, hsa-miR-92a-3p, hsa-miR-92b-3p
